caudal fin actinotrichium
Danio rerio, ZFIN single-gene phenotypes, by affected structure or process

Actinotrichium that is part of the caudal fin skeleton.

Identifier: ZFA:0005424
Synonyms: caudal fin actinotrichia
Parent terms: is a anatomical entity; is a actinotrichium; part of caudal fin skeleton
Aspect: zebrafish anatomy

Genes whose perturbation gives this phenotype (4):
- kcnk5b (potassium two pore domain channel subfamily K member 5b): (increased length) kcnk5b<ty86d/ty86d> ZDB-PUB-170802-15
- mmp13a.1 (matrix metallopeptidase 13a, tandem duplicate 1): (malformed) AB + MO2-mmp13a.1 ZDB-PUB-070907-18
- llgl1 (LLGL scribble cell polarity complex component 1): (morphology) llgl1<mw83/mw83> ZDB-PUB-200828-4
- col9a1c (collagen, type IX, alpha 1c): (shortened) col9a1c<zf3677/zf3677> ZDB-PUB-210922-3; (morphogenesis of a branching structure decreased process quality) col9a1c<zf3677/zf3677> ZDB-PUB-210922-3; (shortened) col9a1c<zf3676/zf3676> ZDB-PUB-210922-3; 1 more
